Set: embryonic epiblast cell degeneration
Species: Mus musculus (genes given as human orthologs)
Database: Harmonizome dataset MPO Gene-Phenotype Associations
Description: a retrogressive impairment of function or destruction of the cells comprising the transient structure derived from the inner cell mass which lies above the hypoblast; the epiblast tissue gives rise to the three primary germ layers (ectoderm, definitive endoderm, and mesoderm) and to the extraembryonic mesoderm of the visceral yolk sac, the allantois, and the amnion (Mammalian Phenotype Ontology, MP_0011193)
Link: http://www.informatics.jax.org/searches/Phat.cgi?id=MP:0011193
Set type: phenotype
Association: gene-phenotype associations from phenotyping studies of knockout mice
Measurement: association by various assays depending on phenotype

Genes (2):
- RYBP (RING1 and YY1 binding protein)
- SERPINB5 (serpin family B member 5)
